Organism: Homo sapiens
Source: Harmonizome dataset Pathway Commons Protein-Protein Interactions
Set type: interacting protein
Association: protein-protein associations from low-throughput or high-throughput protein-protein interaction data
Measurement: association by data aggregation

Genes (18):
- RHOH (ras homolog family member H)
- CDC42 (cell division cycle 42)
- RHOBTB1 (Rho related BTB domain containing 1)
- RAC2 (Rac family small GTPase 2)
- RHOC (ras homolog family member C)
- RHOB (ras homolog family member B)
- RHOBTB2 (Rho related BTB domain containing 2)
- RHOF (ras homolog family member F, filopodia associated)
- RHOJ (ras homolog family member J)
- RHOG (ras homolog family member G)
- RHOT2 (ras homolog family member T2)
- RHOV (ras homolog family member V)
- RHOQ (ras homolog family member Q)
- RHOA (ras homolog family member A)
- RHOD (ras homolog family member D)
- RHOU (ras homolog family member U)
- RAC3 (Rac family small GTPase 3)
- RHOT1 (ras homolog family member T1)

Set: ARHGAP40
Rho GTPase activating protein 40.  (NCBI Entrez Gene Database, 343578)
Link: http://www.ncbi.nlm.nih.gov/gene/343578
